Organism: Macaca mulatta
Source: Gene Ontology annotations
Aspect: biological process
Evidence codes: IBA biological aspect of ancestor; IEA electronic annotation

Genes annotated directly (2):
- CRTAC1 (cartilage acidic protein 1): involved in, IBA
- NCAM2 (neural cell adhesion molecule 2): involved in, IBA

Genes annotated directly: involved in, IEA (5):
ARHGAP35, EPHB3, CDK5R1, RTN4, EPHB2

Further genes annotated to more specific terms (2):
EPHA4, MEGF8

GO term: axonal fasciculation
The collection of axons into a bundle of rods, known as a fascicle.
Identifier: GO:0007413
Parent terms: is a neuron recognition; is a neuron projection fasciculation; part of axon development
Child terms with annotated genes: fasciculation of sensory neuron axon (2); fasciculation of motor neuron axon (1)
